arachidonate secretion
Arabidopsis thaliana, Gene Ontology annotations

The controlled release of arachidonic acid from a cell or a tissue.

Identifier: GO:0050482
Synonyms: arachidonic acid secretion
Parent terms: is a icosanoid secretion; is a arachidonate transport
Aspect: biological process
Evidence codes: IEA electronic annotation

Genes annotated directly: involved in, IEA (5):
- PLA2-GAMMA (Phospholipase A2 family protein)
- PLA2-DELTA (Phospholipase A2 family protein)
- PLA2-ALPHA (Phospholipase A2 family protein)
- PLA2-BETA (phospholipase A2-beta)
- AT4G29070 (Phospholipase A2 family protein)
